MP_ABNORMAL_EMBRYO_IMPLANTATION
Mus musculus, MSigDB 2026.2.Mm, Mammalian Phenotype Ontology

anomaly in the process in which the blastocyst and/or the uterine environment to successfully synchronize allowing attachment of the blastocyst to the epithelial lining of the uterus, its penetration through the epithelium and any subsequent physiological interactions necessary to sustain embryonic development

Exact source: MP:0001727

Members (123):
4930590J08Rik, Aatf, Adamts1, Adcyap1, Anxa7, Axin1, B3galnt1, Bmal1, Brca1, Brk1, Btf3, C3, Cct8, Cdc73, Cdh1, Cdx2, Cfap276, Cherp, Clptm1, Cog1, Cops2, Csf1, Cxxc1, Dctn6, Ddr1,
Ddx21, Ddx46, Ddx47, Dhx8, Dnah11, Eif2s1, Eif3f, Eif4e, Eny2, Eomes, Esr1, Exosc2, Exosc7, Fgf4, Fkbp4, Fzd4, Ghr, Gm20517, Gpx4, Greb1, Gspt1, Hand1, Haus4, Hmx3, Hormad1,
Hspa5, Il11ra1, Il6st, Isy1, Itgb1, Kansl3, Kdm3b, Kif11, Klf5, Lif, Lpar3, Lsm2, Mbip, Mcl1, Mcrs1, Mdm2, Mga, Mmachc, Mrc1, Nars1, Nifk, Nos3, Nup155, Nup93, Olfm1,
Osbp, Pcyt1a, Pdcd7, Per1, Pold2, Polr1d, Polr2b, Polr2j, Prl, Prmt1, Prpf4b, Psmc3, Psmc4, Ptgs2, Ptpn11, Rad54l2, Rbbp4, Rint1, Ruvbl2, Rybp, Sart3, Scfd1, Smarcb1, Sptb, Taf12,
Taf13, Taf1c, Taf1d, Taf5, Tbcb, Tbcc, Thoc3, Thoc7, Tomm20, Trim59, Ttc1, Ttc4, Ttk, Tubgcp2, Tyrobp, Upf1, Vezt, Wdr73, Wnt6, Zc3h4, Zfp830, Znhit1, Znhit2
